Gene list: protein polyubiquitination (GO:0000209)
Species: Danio rerio
Database: FishEnrichr library GO Biological Process GeneRIF Predicted zscore
Set type: genes predicted for the term from their co-expression with genes already linked to it

Genes (78):
- rasl11b (RAS-like, family 11, member B)
- eng (endoglin)
- ctnna1 (catenin alpha 1)
- id1 (inhibitor of DNA binding 1, HLH protein)
- etv4 (ETS variant transcription factor 4)
- ror2 (receptor tyrosine kinase-like orphan receptor 2)
- sae1 (SUMO1 activating enzyme subunit 1)
- fbl (fibrillarin rRNA 2'-O-methyltransferase)
- dhx16 (DEAH-box helicase 16)
- hspg2 (heparan sulfate proteoglycan 2)
- flt1 (fms related receptor tyrosine kinase 1)
- pard6gb (par-6 family cell polarity regulator gamma b)
- epas1b (endothelial PAS domain protein 1b)
- igf2b (insulin like growth factor 2b)
- dtl (denticleless E3 ubiquitin protein ligase adapter)
- ncaph (non-SMC condensin I complex, subunit H)
- cdc25b (cell division cycle 25B)
- ssrp1a (structure specific recognition protein 1a)
- ezh2 (enhancer of zeste 2 polycomb repressive complex 2 subunit)
- notch1b (notch receptor 1b)
- smad5 (SMAD family member 5)
- plrg1 (pleiotropic regulator 1)
- aqp8a.1 (aquaporin 8a, tandem duplicate 1)
- snu13b (SNU13 homolog, small nuclear ribonucleoprotein b (U4/U6.U5))
- ajuba (ajuba LIM protein)
- nolc1 (nucleolar and coiled-body phosphoprotein 1)
- bmp10 (bone morphogenetic protein 10)
- ttk (ttk protein kinase)
- kdr (kinase insert domain receptor (a type III receptor tyrosine kinase))
- snai1a (snail family zinc finger 1a)
- ncapd2 (non-SMC condensin I complex, subunit D2)
- dusp6 (dual specificity phosphatase 6)
- prdm5 (PR domain containing 5)
- cdt1 (chromatin licensing and DNA replication factor 1)
- heg1 (heart development protein with EGF like domains 1)
- rhoua (ras homolog family member Ua)
- wls (Wnt ligand secretion mediator)
- hcfc1a (host cell factor C1a)
- uhrf1 (ubiquitin-like with PHD and ring finger domains 1)
- ccne1 (cyclin E1)
- aurka (aurora kinase A)
- ddx39ab (DExD-box helicase 39Ab)
- cdh1 (cadherin 1, type 1, E-cadherin (epithelial))
- fermt2 (FERM domain containing kindlin 2)
- ippk (inositol-pentakisphosphate 2-kinase)
- ctnnb2 (catenin, beta 2)
- gdf3 (growth differentiation factor 3)
- gspt1l (G1 to S phase transition 1, like)
- smyd5 (SMYD family member 5)
- cav1 (caveolin 1)
- pip5k1aa (phosphatidylinositol-4-phosphate 5-kinase, type I, alpha, a)
- pou5f3 (POU domain, class 5, transcription factor 3)
- itga5 (integrin subunit alpha 5)
- prmt6 (protein arginine methyltransferase 6)
- ltbp3 (latent transforming growth factor beta binding protein 3)
- septin9a (septin 9a)
- znf574 (zinc finger protein 574)
- esco2 (establishment of sister chromatid cohesion N-acetyltransferase 2)
- slc43a1a (solute carrier family 43 member 1a)
- cdh5 (cadherin 5)
- gata5 (GATA binding protein 5)
- yap1 (Yes1 associated transcriptional regulator)
- vclb (vinculin b)
- plxnb2a.1 (plexin b2a, tandem duplicate 1)
- anln (anillin, actin binding protein)
- dkc1 (dyskerin pseudouridine synthase 1)
- hdac1 (histone deacetylase 1)
- elavl1a (ELAV like RNA binding protein 1a)
- smarca4a (SWI/SNF related BAF chromatin remodeling complex subunit ATPase 4a)
- rac1a (Rac family small GTPase 1a)
- dvl2 (dishevelled segment polarity protein 2)
- rock2a (rho-associated, coiled-coil containing protein kinase 2a)
- cnot8 (CCR4-NOT transcription complex, subunit 8)
- ehd1b (EH domain containing 1b)
- ybx1 (Y box binding protein 1)
- prdm1a (PR domain containing 1a, with ZNF domain)
- nucleolin (nucleolin multifunctional protein)
- aplnra (apelin receptor a)
